# interstitial lung disease 2

Organism: Rattus norvegicus
Source: Alliance of Genome Resources disease annotations
Evidence codes: IEA electronic annotation

An interstitial lung disease pulmonary fibrosis that is characterized by scarring of the lung and that has material basis in heterozygous mutation in the SFTPA2 gene on chromosome 10q22.

Associated genes (2):
- Muc5b (mucin 5B, oligomeric mucus/gel-forming): implicated via orthology, IEA based on MUC5B (Hsa)
- Sftpa1 (surfactant protein A1): implicated via orthology, IEA based on SFTPA2 (Hsa)

Identifier: DOID:0060971
Synonyms: ILD2
Parent terms: is a autosomal dominant disease; is a interstitial lung disease
